Calm1
Mus musculus, miEAA, miRTarBase mature

microRNAs (5):
mmu-miR-1a-3p, mmu-miR-344d-3p, mmu-miR-344e-3p, mmu-miR-3470a, mmu-miR-410-3p
